# regulation of developmental growth

Organism: Xenopus tropicalis
Source: Gene Ontology annotations
Aspect: biological process
Evidence codes: IEA electronic annotation

Any process that modulates the frequency, rate or extent of developmental growth.

Genes annotated directly (1):
- celsr2 (cadherin EGF LAG seven-pass G-type receptor 2): acts upstream of or within, IEA

Further genes annotated to more specific terms (17):
- mycbp2 (MYC binding protein 2, E3 ubiquitin protein ligase)
- LOC101734770 (mucin-2-like)
- fosl1 (FOS-like antigen 1)
- lats2 (large tumor suppressor kinase 2)
- fto (FTO alpha-ketoglutarate dependent dioxygenase)
- pdzd11 (PDZ domain containing 11)
- dbn1 (drebrin 1)
- plxna4 (plexin A4)
- dusp6 (dual specificity phosphatase 6)
- dbnl (drebrin like)
- lin7a (lin-7 homolog A)
- wwc3 (WWC family member 3)
- lats1 (large tumor suppressor kinase 1)
- lin7b (lin-7 homolog B)
- ulk1 (unc-51 like autophagy activating kinase 1)
- ulk2 (unc-51 like autophagy activating kinase 2)
- zfyve27 (zinc finger FYVE domain containing 27)

Identifier: GO:0048638
Parent terms: is a regulation of growth; is a regulation of developmental process
Regulates: regulates developmental growth
Child terms with annotated genes: regulation of synaptic assembly at neuromuscular junction (4); regulation of axon extension (5); regulation of multicellular organism growth (1); regulation of organ growth (5); positive regulation of developmental growth (5); negative regulation of developmental growth (3); regulation of collateral sprouting (2)
